G84820NF
Homo sapiens, Harmonizome dataset GlyGen Glycosylated Proteins

Link: https://glygen.org/glycan/G84820NF
Set type: glycan
Association: protein-ligand (chemical) associations curated from protein association studies
Measurement: association by literature curation

Genes (54):
GAA CD47 CYBB MPZL1 FBN1 RHO CD14 HSPG2 THBS1 RCAN1 ELAPOR1 EMC1 NCAN TM9SF3 LTF VTN MXRA5 PIGR SSR1 POSTN SUSD2 AZGP1 ITIH4 ACE2 DSG2
LGALS3BP COL6A1 ST3GAL1 LAMP2 CALU MPZ ABI3BP COL12A1 APOD ST3GAL6 ERO1B DCN PODXL LAMP1 ASAH1 PSAP L1CAM ENPP1 SYPL1 DSC2 ALCAM NAGLU ITIH5 JCHAIN GLG1
ITGAV ITIH3 TSPAN3 SELL
